# regulation of the force of heart contraction by cardiac conduction (GO:0086092)

Organism: Mus musculus
Source: miEAA, GO Annotations indirect mature

microRNAs (2):
- mmu-miR-3074-2-3p
- mmu-miR-9-5p
